threonine aldolase activity
Arabidopsis thaliana, Gene Ontology annotations

Catalysis of the reaction: L-threonine = glycine + acetaldehyde.

Identifier: GO:0004793
Synonyms: L-threonine aldolase activity
Parent terms: is a aldehyde-lyase activity
Child terms with annotated genes: L-allo-threonine aldolase activity (2)
Aspect: molecular function
Evidence codes: EXP inferred from experiment; IDA direct assay; IEA electronic annotation

Genes annotated directly (2):
- THA1 (threonine aldolase 1): enables, EXP PMID:15255874; IDA PMID:17172352; IEA
- THA2 (threonine aldolase 2): enables, IDA PMID:17172352; IEA
